Organism: Caenorhabditis elegans
Source: Gene Ontology annotations
Aspect: molecular function
Evidence codes: IBA biological aspect of ancestor

Genes annotated directly (2):
- sac-2: enables, IBA
- sacm-1L (Phosphatidylinositol-3-phosphatase SAC1): enables, IBA

GO term: phosphatidylinositol-4-phosphate phosphatase activity
Catalysis of the reaction: a 1,2-diacyl-sn-glycero-3-phospho-(1D-myo-inositol 4-phosphate) + H2O = a 1,2-diacyl-sn-glycero-3-phospho-(1D-myo-inositol) + phosphate.
Identifier: GO:0043812
Synonyms: phosphatidylinositol 4-phosphate phosphatase activity
Parent terms: is a phosphatidylinositol phosphate 4-phosphatase activity; is a phosphatidylinositol monophosphate phosphatase activity
